Relations of Homo sapiens MPC2 in curated interaction databases, through Pathway Commons

MPC2 interacts with ADAM18 (BioGRID) [PMID 33961781]; APOC1 (IntAct/BioGRID) [PMID 32296183]; APOO (BioGRID) [PMID 32877691]; AQP3 (BioGRID) [PMID 33961781]; ATP2B2 (IntAct/BioGRID) [PMID 28514442, 33961781]; BRK1 (IntAct) [PMID 32814053]; C15orf48 (BioGRID) [PMID 27499296]; CFTR (IntAct) [PMID 36012204]; CIDEB (IntAct/BioGRID) [PMID 32296183]; CLEC12B (BioGRID) [PMID 33961781]; COQ9 (BioGRID) [PMID 27499296]; DCAF6 (BioGRID) [PMID 36688959]; DIABLO (IntAct/BioGRID) [PMID 32296183]; DNM1L (IntAct) [PMID 32814053]; DR1 (IntAct) [PMID 32814053]; EEF1D (IntAct) [PMID 32814053]; EGFR (BioGRID) [PMID 24797263]; EIF3F (BioGRID) [PMID 33961781]; FLOT2 (IntAct/BioGRID) [PMID 26186194, 28514442, 33961781]; FTL (BioGRID) [PMID 33961781]; GTF3C3 (IntAct) [PMID 32814053]; H1-1 (IntAct/BioGRID) [PMID 30021884]; HSCB (IntAct/BioGRID) [PMID 28380382]; IFNGR2 (BioGRID) [PMID 33961781]; IFT70B (IntAct/BioGRID) [PMID 27173435].
MPC2 interacts with IMMP1L (IntAct/BioGRID) [PMID 31617661]; INS (BioGRID) [PMID 32457219]; LRRK2 (BioGRID) [PMID 20876399]; MAGEA8 (BioGRID) [PMID 33961781]; MAPT (IntAct) [PMID 35063084]; MICOS10 (IntAct/BioGRID) [PMID 32296183]; MPC1 (IntAct/BioGRID) [PMID 32296183, 33961781, 35278701]; MPC1L (IntAct) [PMID 35278701]; NDUFA4 (BioGRID) [PMID 27499296]; NRP1 (BioGRID) [PMID 34709727]; OGFOD3 (IntAct/BioGRID) [PMID 28514442, 33961781]; PARL (IntAct/BioGRID) [PMID 31617661]; PIPSL (BioGRID) [PMID 33961781]; RAB5IF (IntAct) [PMID 17353931]; RHBDD2 (IntAct/BioGRID) [PMID 32296183]; RPLP1 (IntAct/BioGRID/HPRD) [PMID 16169070]; SDF4 (BioGRID) [PMID 33961781]; SFXN1 (BioGRID) [PMID 34079125]; SLC18A2 (BioGRID) [PMID 33961781]; SLC1A1 (IntAct/BioGRID) [PMID 28514442, 33961781]; SLC1A5 (BioGRID) [PMID 33961781]; SLC25A12 (BioGRID) [PMID 32877691]; SLC39A12 (BioGRID) [PMID 33961781]; SLC39A9 (IntAct/BioGRID) [PMID 28514442, 33961781]; SLCO1B1 (BioGRID) [PMID 33961781].
MPC2 interacts with SNX1 (IntAct/BioGRID) [PMID 32296183]; SPG21 (IntAct/BioGRID) [PMID 32296183]; ST6GALNAC6 (BioGRID) [PMID 32140098]; SYT16 (IntAct/BioGRID) [PMID 32296183]; TAF1 (BIND) [PMID 12808131]; TEX44 (IntAct/BioGRID) [PMID 32296183]; TIMM17B (IntAct/BioGRID) [PMID 32296183]; TIPARP (BioGRID) [PMID 35439318]; TMEM171 (IntAct/BioGRID) [PMID 28514442, 33961781]; TRIM25 (BioGRID) [PMID 29117863]; TRIM67 (BioGRID) [PMID 36215168]; UGT2B7 (IntAct) [PMID 24366439]; ZRANB1 (BioGRID) [PMID 35944360].
MPC2 is in a complex with MPC1 (IntAct) [PMID 14681455, 32403431, 37366179]; MPC1L (IntAct) [PMID 14681455, 27317664, 35278701].